Organism: Homo sapiens
Source: Enrichr library GeDiPNet 2023
Set type: genes associated with a disease
Resource: http://gedipnet.bicnirrh.res.in/

Genes (10):
DSPP, TDP2, FKBP10, SEC24D, SERPINH1, COL1A1, PPIB, TRIP11, ZNF469, COL1A2

Gene set: Dentinogenesis Imperfecta
